Signature: Breast_Gatalica05_10genes
Species: Homo sapiens
Database: GeneSigDB
Description: Table 2 Hormones  growth factors and receptors showing 8-fold or greater change in mRNA expression between the tumor and normal breast tissue *Overexpression of growth hormone protein was associated by 3.7-fold decrease in expression ofGHR(X06562; located at Humanchromosome region 5p13~p12). **This finding was associated with 2.1-fold increase in mRNA level of glutamine synthase (X59834; located at Humanchromosome region 1q31).
Tissue: Breast
Study organism: Human
Platform: affy_HG-U95Av2
Source paper: PMID 15588851, Table21

Genes (9):
BMP2, FGF1, GABRP, GH1, GRIA2, IGF1, PDGFRB, PTHLH, PTN
